positive regulation of lymphocyte differentiation
Rattus norvegicus, Gene Ontology annotations

Any process that activates or increases the frequency, rate or extent of lymphocyte differentiation.

Identifier: GO:0045621
Synonyms: up regulation of lymphocyte differentiation; up-regulation of lymphocyte differentiation; upregulation of lymphocyte differentiation
Parent terms: is a regulation of lymphocyte differentiation; is a positive regulation of lymphocyte activation; is a positive regulation of leukocyte differentiation
Regulates: positively regulates lymphocyte differentiation
Child terms with annotated genes: positive regulation of natural killer cell differentiation (11); positive regulation of B cell differentiation (19); positive regulation of T cell differentiation (106)
Aspect: biological process
Evidence codes: IEA electronic annotation; ISO sequence orthology

Genes annotated directly (4):
- Prkdc (protein kinase, DNA-activated, catalytic subunit): involved in, IEA; ISO
- Xrcc6 (X-ray repair cross complementing 6): involved in, ISO
- Nckap1l (NCK associated protein 1 like): involved in, ISO
- Il2 (interleukin 2): involved in, IEA

Genes annotated directly: acts upstream of or within, ISO (4):
Il2rg, Inpp5d, Stat5a, Stat5b

Further genes annotated to more specific terms (116):
Lgals5, Cbfb, Spi1, Ap3b1, Zbtb16, RT1-Db1, Il15, Bad, Adam8, Hlx, RT1-Ba, Il15ra, Rhoa, Ccl19, Xbp1, Ripk2, Malt1, Sox4, Ap3d1, Pik3r6, Il4r, Nfkbiz, Zbtb7b, Cd83, Il4i1,
Ptprc, Prdm1, Ambra1, Nlrp3, Tgfbr2, Mir326, Gimap5, Sox12, Cd1d1, Socs1, Vnn1, Brd4, Atp11c, Anxa1, Tnfsf9, Cd74, Ikzf1, Ddrgk1, Il12a, Kat5, Flt3lg, RT1-M3-1, Carmil2, Nfkbid, Zmiz1,
Foxo3, RT1-DMa, Axl, Pnp, Tox, Zbtb1, Cd46, Ppp2r3c, Tnfsf4, RT1-Da, Lao1, Lef1, Ada, Il7r, Tgfb1, Il10, Il7, Il36b, Sox13, Cd27, Dusp10, Bcl6, Il4, Shb, Il23a,
Runx3, Cyld, Sart1, Il6, Rhoh, Gata3, Runx1, Lilrb4, Shh, Vsir, Rasgrp1, Brd2, Nkap, Foxp3, Mmp14, Sash3, Il2ra, Btn2a2, Mir214, Il18, Opa1, Lck, Mdk, Syk, Gli3,
Il1rl2, Rag1, Gpr65, Ep300, Egr3, Socs5, 4930438A08Rikl, Pck1, Il21, Gas6, Zap70, Pcid2, Rara, Klhl25, Ihh, Prkcz
